Organism: Aspergillus nidulans FGSC A4
Source: Gene Ontology annotations
Aspect: molecular function
Evidence codes: IBA biological aspect of ancestor; IEA electronic annotation

Genes annotated directly (3):
- ANIA_02207: enables, IBA; IEA
- ANIA_03537: enables, IBA; IEA
- ANIA_06402 (uncharacterized protein): enables, IBA; IEA

Genes annotated directly: enables, IEA (17):
- ANIA_02609 (uncharacterized protein)
- ANIA_07852 (uncharacterized protein)
- asqD
- ANIA_10884 (uncharacterized protein)
- ANIA_03236
- ANIA_02398 (uncharacterized protein)
- P9WEP8
- ANIA_06952 (uncharacterized protein)
- cicE
- ANIA_05285 (uncharacterized protein)
- ANIA_06945 (uncharacterized protein)
- ANIA_10889 (uncharacterized protein)
- asqN
- ANIA_04008 (uncharacterized protein)
- ANIA_08569 (uncharacterized protein)
- ANIA_05415 (uncharacterized protein)
- ANIA_00761 (uncharacterized protein)

Further genes annotated to more specific terms (6):
- ANIA_06162
- ANIA_01999 (3-demethylubiquinone-9 3-methyltransferase)
- spb1 (rRNA methyltransferase spb1)
- ppm1
- ANIA_03464
- ANIA_10940 (uncharacterized protein)

GO term: O-methyltransferase activity
Catalysis of the transfer of a methyl group to the oxygen atom of an acceptor molecule.
Identifier: GO:0008171
Parent terms: is a methyltransferase activity
Child terms with annotated genes: carboxyl-O-methyltransferase activity (3); demethylsterigmatocystin 6-O-methyltransferase activity (1); 3-demethylubiquinol 3-O-methyltransferase activity (1); RNA 2'-O-methyltransferase activity (2); 3-demethylubiquinone 3-O-methyltransferase activity (1)
